Organism: Candidozyma auris
Source: Gene Ontology annotations
Aspect: molecular function
Evidence codes: IEA electronic annotation

Genes annotated directly (1):
- B9J08_002076: enables, IEA

GO term: azetidine-2-carboxylic acid acetyltransferase activity
Catalysis of the reaction: L-azetidine-2-carboxylic acid + acetyl-CoA = CoA-SH + N-acetyl azetidine-2-carboxylic acid.
Identifier: GO:0046941
Parent terms: is a N-acetyltransferase activity
